Spemann organizer formation
Bos taurus, Gene Ontology annotations

Formation of the specialized region on the dorsalmost side of the embryo that acts as the main signaling center establishing the vertebrate body plan.

Identifier: GO:0060061
Synonyms: Spemann's organizer formation; Spemann-Mangold organizer formation
Parent terms: is a anatomical structure formation involved in morphogenesis; part of developmental induction
Aspect: biological process
Evidence codes: IBA biological aspect of ancestor; IEA electronic annotation

Genes annotated directly (3):
- FZD5 (frizzled class receptor 5): involved in, IEA
- C17H12orf43 (chromosome 17 C12orf43 homolog): involved in, IBA
- WNT1 (Wnt family member 1): involved in, IEA
